disabling pansclerotic morphea of childhood
Homo sapiens, GenCC gene-disease validity submissions

Identifier: MONDO:0957497

Genes (1):
- STAT4 (signal transducer and activator of transcription 4): limited (autosomal dominant, Ambry Genetics); strong (autosomal dominant, PanelApp Australia) PMID:37256972
